# neuron fate commitment

Organism: Danio rerio
Source: Gene Ontology annotations
Aspect: biological process
Evidence codes: IBA biological aspect of ancestor; IGI genetic interaction; IMP mutant phenotype

The process in which the developmental fate of a cell becomes restricted such that it will develop into a neuron.

Genes annotated directly (9):
- atoh1a (atonal bHLH transcription factor 1a): involved in, IBA
- atoh1c (atonal bHLH transcription factor 1c): involved in, IBA
- atoh7 (atonal bHLH transcription factor 7): involved in, IBA
- dctn1a (dynactin subunit 1a): acts upstream of or within, IMP PMID:18805097
- mib1 (MIB E3 ubiquitin protein ligase 1): acts upstream of or within, IMP PMID:9806913
- shha (sonic hedgehog signaling molecule a): acts upstream of or within, IGI with shhb PMID:15539490
- shhb (sonic hedgehog signaling molecule b): acts upstream of or within, IGI with ZFIN:ZDB-GENO-010426-2 PMID:15539490
- smo (smoothened, frizzled class receptor): acts upstream of or within, IMP PMID:16502420
- tbx2b (T-box transcription factor 2b): acts upstream of or within, IMP PMID:16033799

Further genes annotated to more specific terms (24):
dcc, dlx4b, zc4h2, isl2b, dlx3b, fgf3, zdhhc16a, isl1a, mnx2b, axin1, gdf6a, evx1, gli1, gan, fgf8a, fgf19, znf488, isl2a, foxn4, lhx3, prdm12b, drd4a, lhx9, lhx4

Identifier: GO:0048663
Synonyms: neuron lineage restriction; neuronal lineage restriction
Parent terms: is a cell fate commitment; part of neuron differentiation
Child terms with annotated genes: forebrain neuron fate commitment (2); photoreceptor cell fate commitment (2); neuron fate determination (3); neuron fate specification (24); inner ear receptor cell fate commitment (3); ventral spinal cord interneuron fate commitment (7)
